Organism: Homo sapiens
Source: Probes & Drugs

Targets (126):
- TSHR (thyroid stimulating hormone receptor): biochemical pActivity 4.4
- GLA (galactosidase alpha): biochemical pActivity 5.1
- GMNN (geminin DNA replication inhibitor): biochemical pActivity 4.55
- DRD3 (dopamine receptor D3): cellular pActivity 5.82
- CYP19A1 (cytochrome P450 family 19 subfamily A member 1): biochemical pActivity 8.74
- CYP125: biochemical pActivity 5.28
- ADRA2C (adrenoceptor alpha 2C): biochemical pActivity 4.8
- TRPM8 (transient receptor potential cation channel subfamily M member 8): blocker; biochemical pActivity 5.1
- SKA: biochemical pActivity 5.21
- THPO (thrombopoietin): biochemical pActivity 4.9
- IDO1 (indoleamine 2,3-dioxygenase 1): cellular pActivity 4.29
- PTGS2 (prostaglandin-endoperoxide synthase 2): cellular pActivity 4.38
- AVPR2 (arginine vasopressin receptor 2): cellular pActivity 5.2
- TRPM4 (transient receptor potential cation channel subfamily M member 4): antagonist
- HTR6 (5-hydroxytryptamine receptor 6): cellular pActivity 5.07
- DRD4 (dopamine receptor D4): cellular pActivity 4.93
- CXCR1 (C-X-C motif chemokine receptor 1): cellular pActivity 5.05
- CYP51A: biochemical pActivity 5.32
- AMPC: biochemical pActivity 4.58
- TBXAS1 (thromboxane A synthase 1): cellular pActivity 7.85
- ABCB11 (ATP binding cassette subfamily B member 11): biochemical pActivity 4.92
- SLC6A2 (solute carrier family 6 member 2): biochemical pActivity 4.7; cellular pActivity 5.1
- PTAFR (platelet activating factor receptor): cellular pActivity 4.55
- ABCB1B: cellular pActivity 5.03
- KMT2A (lysine methyltransferase 2A): biochemical pActivity 5.0
- DRD1 (dopamine receptor D1): cellular pActivity 5.2
- MAOA (monoamine oxidase A): biochemical pActivity 4.59
- CYP144: biochemical pActivity 6.43
- KCNA3 (potassium voltage-gated channel subfamily A member 3): cellular pActivity 5.22
- OPRK1 (opioid receptor kappa 1): biochemical pActivity 6.13; cellular pActivity 5.4
- CYP121: biochemical pActivity 7.14
- HTR1A (5-hydroxytryptamine receptor 1A): cellular pActivity 4.88
- CCKBR (cholecystokinin B receptor): biochemical pActivity 4.54
- HRH2 (histamine receptor H2): biochemical pActivity 4.76; cellular pActivity 5.29
- ADRB2 (adrenoceptor beta 2): biochemical pActivity 5.08
- ERG11: inhibitor, antagonist
- CAWG_05553: cellular pActivity 6.34
- CYP51B: biochemical pActivity 6.99
- ADORA1 (adenosine A1 receptor): cellular pActivity 4.99
- TBXA2R (thromboxane A2 receptor): biochemical pActivity 4.81
- TP53 (tumor protein p53): biochemical pActivity 4.6
- CHRM1 (cholinergic receptor muscarinic 1): biochemical pActivity 5.0; cellular pActivity 5.47
- NR1I3 (nuclear receptor subfamily 1 group I member 3): antagonist; biochemical pActivity 6.16; cellular pActivity 6.16
- MAPK1 (mitogen-activated protein kinase 1): biochemical pActivity 4.55
- KCNH2 (potassium voltage-gated channel subfamily H member 2): biochemical pActivity 5.38
- ACHE (acetylcholinesterase (Yt blood group)): cellular pActivity 4.71
- ADORA3 (adenosine A3 receptor): biochemical pActivity 5.5; cellular pActivity 5.44
- SLC22A1 (solute carrier family 22 member 1): cellular pActivity 4.92
- CYP2C8 (cytochrome P450 family 2 subfamily C member 8): biochemical pActivity 6.09
- ADRA1A (adrenoceptor alpha 1A): biochemical pActivity 4.78
- NR3C1 (nuclear receptor subfamily 3 group C member 1): biochemical pActivity 4.95; cellular pActivity 5.66
- ATP4A (ATPase H+/K+ transporting subunit alpha): biochemical pActivity 5.28
- ADRB3 (adrenoceptor beta 3): biochemical pActivity 5.06; cellular pActivity 5.2
- CHRM3 (cholinergic receptor muscarinic 3): cellular pActivity 5.34
- NFKB1 (nuclear factor kappa B subunit 1): biochemical pActivity 4.7
- ATP2A1 (ATPase sarcoplasmic/endoplasmic reticulum Ca2+ transporting 1): biochemical pActivity 4.46
- TACR2 (tachykinin receptor 2): cellular pActivity 5.23
- CCR4 (C-C motif chemokine receptor 4): cellular pActivity 5.8
- USP2 (ubiquitin specific peptidase 2): biochemical pActivity 4.7
- DRD2 (dopamine receptor D2): biochemical pActivity 5.31; cellular pActivity 5.15
- L3MBTL1 (L3MBTL histone methyl-lysine binding protein 1): biochemical pActivity 4.75
- HTT (huntingtin): biochemical pActivity 4.95
- NR1I2 (nuclear receptor subfamily 1 group I member 2): activator, agonist; biochemical pActivity 5.57
- CHRM4 (cholinergic receptor muscarinic 4): cellular pActivity 5.36
- CYP2C9 (cytochrome P450 family 2 subfamily C member 9): biochemical pActivity 6.5; cellular pActivity 7.8
- OPRD1 (opioid receptor delta 1): cellular pActivity 5.53
- MAPT (microtubule associated protein tau): biochemical pActivity 4.7
- NR1H4 (nuclear receptor subfamily 1 group H member 4): biochemical pActivity 5.49
- ALOX15 (arachidonate 15-lipoxygenase): biochemical pActivity 4.4
- CYP1A2 (cytochrome P450 family 1 subfamily A member 2): biochemical pActivity 5.4
- KCNN4 (potassium calcium-activated channel subfamily N member 4): inhibitor; biochemical pActivity 7.02; cellular pActivity 7.16
- CYP142: biochemical pActivity 5.42
- SLC6A3 (solute carrier family 6 member 3): biochemical pActivity 4.83; cellular pActivity 5.3
- AGTR1 (angiotensin II receptor type 1): biochemical pActivity 4.55
- CYP17A1 (cytochrome P450 family 17 subfamily A member 1): biochemical pActivity 7.09
- CHRM2 (cholinergic receptor muscarinic 2): cellular pActivity 5.06
- FYN (FYN proto-oncogene, Src family tyrosine kinase): cellular pActivity 4.5
- ADRA1D (adrenoceptor alpha 1D): cellular pActivity 4.97
- PMP22 (peripheral myelin protein 22): biochemical pActivity 4.37
- CYP51A1 (cytochrome P450 family 51 subfamily A member 1): cellular pActivity 6.89
- ADRA2A (adrenoceptor alpha 2A): cellular pActivity 5.14
- PGR (progesterone receptor): biochemical pActivity 5.5
- HMOX1 (heme oxygenase 1): biochemical pActivity 4.46
- CYP2C19 (cytochrome P450 family 2 subfamily C member 19): biochemical pActivity 5.1; cellular pActivity 7.8
- CYP2D6 (cytochrome P450 family 2 subfamily D member 6 (gene/pseudogene)): biochemical pActivity 5.0
- OPRM1 (opioid receptor mu 1): biochemical pActivity 5.47; cellular pActivity 5.94
- FTL (ferritin light chain): biochemical pActivity 5.05
- LMNA (lamin A/C): biochemical pActivity 4.85
- MC4R (melanocortin 4 receptor): biochemical pActivity 4.52
- ABCB1 (ATP binding cassette subfamily B member 1): biochemical pActivity 5.89; cellular pActivity 4.52
- TRPM2 (transient receptor potential cation channel subfamily M member 2): antagonist; cellular pActivity 5.52
- VCP (valosin containing protein): biochemical pActivity 4.92; cellular pActivity 5.85
- HTR2C (5-hydroxytryptamine receptor 2C): cellular pActivity 4.98
- IDO2 (indoleamine 2,3-dioxygenase 2): cellular pActivity 5.23
- BLM (BLM RecQ like helicase): biochemical pActivity 4.65
- AR (androgen receptor): biochemical pActivity 4.94
- HTR2B (5-hydroxytryptamine receptor 2B): cellular pActivity 5.03
- MAOB (monoamine oxidase B): biochemical pActivity 4.51
- HTR2A (5-hydroxytryptamine receptor 2A): biochemical pActivity 5.14; cellular pActivity 5.22
- NPSR1 (neuropeptide S receptor 1): biochemical pActivity 5.2
- TACR1 (tachykinin receptor 1): cellular pActivity 4.92
- MEN1 (menin 1): biochemical pActivity 5.0
- CACNA1C (calcium voltage-gated channel subunit alpha1 C): biochemical pActivity 4.87; cellular pActivity 6.23
- RORC (RAR related orphan receptor C): biochemical pActivity 4.9
- ATP4B (ATPase H+/K+ transporting subunit beta): biochemical pActivity 5.28
- CYP8B1 (cytochrome P450 family 8 subfamily B member 1): biochemical pActivity 6.1
- ADRB1 (adrenoceptor beta 1): cellular pActivity 5.07
- PHKA2 (phosphorylase kinase regulatory subunit alpha 2): biochemical pActivity 4.6
- ABCB1A: cellular pActivity 5.03
- MDH1 (malate dehydrogenase 1): biochemical pActivity 4.46
- KCNMA1 (potassium calcium-activated channel subfamily M alpha 1): blocker; biochemical pActivity 5.52
- HRH1 (histamine receptor H1): biochemical pActivity 4.72; cellular pActivity 5.0
- CYP3A4 (cytochrome P450 family 3 subfamily A member 4): biochemical pActivity 7.3; cellular pActivity 7.8
- ADRA2B (adrenoceptor alpha 2B): cellular pActivity 5.26
- SLC6A4 (solute carrier family 6 member 4): biochemical pActivity 5.36; cellular pActivity 5.38
- CYSLTR1 (cysteinyl leukotriene receptor 1): cellular pActivity 4.63
- CYP130: biochemical pActivity 5.21
- HIF1A (hypoxia inducible factor 1 subunit alpha): biochemical pActivity 5.3
- ADORA2A (adenosine A2a receptor): cellular pActivity 5.03
- CXCR2 (C-X-C motif chemokine receptor 2): modulator
- ERBB2 (erb-b2 receptor tyrosine kinase 2): cellular pActivity 4.18
- CA2 (carbonic anhydrase 2): cellular pActivity 4.52
- HCAR2 (hydroxycarboxylic acid receptor 2): partial agonist
- EGFR (epidermal growth factor receptor): cellular pActivity 4.16
- NFO: biochemical pActivity 4.95
- HTR1B (5-hydroxytryptamine receptor 1B): biochemical pActivity 4.73

Compound: CLOTRIMAZOLE
